Organism: Homo sapiens
Source: Gene Ontology annotations
Aspect: cellular component
Evidence codes: IBA biological aspect of ancestor; IDA direct assay; IEA electronic annotation; IMP mutant phenotype; ISS sequence or structural similarity

Genes annotated directly (14):
- ABRAXAS2 (abraxas 2, BRISC complex subunit): colocalizes with, IDA PMID:26195665
- AURKA (aurora kinase A): located in, IDA PMID:19801554
- CEP250 (centrosomal protein 250): located in, IEA
- DLGAP5 (DLG associated protein 5): is active in, IBA | located in, IDA PMID:12527899
- EMD (emerin): colocalizes with, IDA (existence overlaps mitotic metaphase) PMID:19494128
- MISP (mitotic spindle positioning): located in, IMP PMID:23574715
- NDE1 (nudE neurodevelopment protein 1): located in, ISS; IEA
- NPM1 (nucleophosmin 1): located in, IDA PMID:16041368
- NUBP2 (NUBP iron-sulfur cluster assembly factor 2, cytosolic): located in, IEA
- NUMA1 (nuclear mitotic apparatus protein 1): located in, IDA PMID:10811826
- SPOUT1 (SPOUT domain containing methyltransferase 1): is active in, IBA | located in, IDA PMID:25657325
- TBCCD1 (TBCC domain containing 1): is active in, IBA | located in, IDA PMID:20168327
- TMEM201 (transmembrane protein 201): colocalizes with, IMP (existence overlaps mitotic metaphase; existence overlaps mitotic anaphase) PMID:19494128
- UBXN2B (UBX domain protein 2B): located in, IEA

GO term: spindle pole centrosome
A centrosome from which one pole of a mitotic or meiotic spindle is organized.
Identifier: GO:0031616
Parent terms: is a centrosome; part of spindle pole
